PTP4A3 (Homo sapiens): relations recorded in MSigDB transcription factor motif sets

PTP4A3 has its expression controlled by FOXF2; FOXO4; GATA1; REPIN1; TCF3.